Transcription factor: TIGD6 (tigger transposable element derived 6)
Species: Homo sapiens
Database: ChEA3 tissue library, retina
Content: genes co-expressed with the factor in samples of this tissue

Co-expressed genes (300):
ZNF684, STKLD1, PECR, SPATA31H1, ZNF2, POLR2J4, UBXN8, KICS2, RPS20P22, GVQW1, SLC30A2, CH17-264B6.4, MORF4L1P1, ZPBP2, ZNF595, RFESD, ZNF517, AC009967.3, TRIM17, ZNF563, SLC51A, AP000641.1, HNRNPCP7, ZNF658, ZRANB3,
DTWD2, ARG1, C11orf65, PRH2, TIRAP, RP11-648O15.1, MTRES1, AP004289.1, RP11-548H18.2, RP11-175B9.2, RP11-815J4.6, OR2L8, NDUFA5P2, ZNF16, RP11-680E19.1, CLCN3P1, CCR9, RP11-124D2.7, UQCRHL, RP11-62E14.2, RP11-27I1.4, SPATA1, FDXACB1, ABHD1, RP11-188C12.2,
OR2AK2, LDHAL6A, AGBL3, UBE3D, RP1-319M7.2, AC073052.1, HDAC1P2, RP11-225N10.3, PUS10, TAF9BP1, RP11-146D12.6, RP11-327I22.3, FUT4, CTD-2179L22.1, MED18, RCL1, KCNMB3, HSD17B7, KYAT1, PNPT1P1, GUSBP3, RP11-820K3.2, HMGB1P35, RP11-340I6.6, TRIM35,
AC002429.5, MSS51, OSBPL9P4, HEATR4, FAM86C2P, TAS2R31, GNRHR, ALG6, RP3-453I5.2, PARS2, ENO4, GUSBP2, SUMO4, DEPDC4, NUTM2G, PHB1P13, ARMH1, TAS2R50, AC008810.1, AL135745.1, RPL7P7, ZNF658B, SNRPGP18, EEF1A1P32, OTUD4P1,
ANKRD61, ZCWPW2, MINDY4, RP11-55K22.2, RP11-477E3.2, NBPF25P, SEPSECS, PIGFP2, EIF2S2P5, SLC60A2, KNOP1P2, TAS2R46, RP11-673D15.7, RP11-83A24.1, RP11-380G5.3, RP11-173G21.1, CTB-179I1.3, RP11-576C12.1, ZNF277, ANAPC10, BEST4, BTF3P12, RP11-608O8.2, KCNRG, MRPL22P1,
AP004289.2, CA1, AC005154.7, FPGT, ANGPTL3, TNPO1P1, RP11-33E24.3, IAPP, PSTK, CPT2, TAS2R63P, GAPDHP42, RP11-677N16.1, TMEM41B, RP3-415N12.1, AC140076.1, RPL7P11, DUTP7, IQCC, RP11-573M3.3, FABP7P1, RP11-631M21.7, AC019070.1, RP11-311B14.1, RP11-144C15.2,
AC007790.4, DDX50P1, AC006994.1, ZNF619, ZKSCAN4, RP11-355O1.7, RP11-476C8.2, TAS2R15P, RP4-566D2.1, ANKRD31, KRT18P63, RP11-694I15.7, ABC7-42418200C9.1, NANOGP5, PKD2L2, SLC2A3P4, C11orf16, SEC14L1P1, RP11-453E17.3, AC005042.2, TRIM60P18, C10orf67, RP11-504G3.4, HSPA8P4, SPATA4,
BMP8B, PHB1P4, RP11-174F8.1, RP11-474L11.5, AGGF1P8, RPL12P31, CTD-2381F24.1, ZSCAN25, HMGN2P35, FAM86EP, RP11-157K17.5, ZNF859P, FSAF1, HSPD1P11, CTD-2339M3.1, KRR1P1, RP4-633I8.3, SHQ1, RP11-621K7.1, ACMSD, ZC2HC1C, PRSS51, RAD17P2, GARIN6, PDSS1P1,
TAS2R20, TAS2R18P, SUMO2P16, RP11-723O4.6, ZSCAN4, RP11-484D2.3, RP11-420K10.1, TAS2R19, CBX5P1, PPP1R8P1, AC079807.3, LIAS, HTR2B, KRT17P8, ACTG1P18, SCAND3P1, RP11-214K3.5, RP11-342L8.2, PDSS1, RPL6P7, FAM186B, FAM131A, GTF2IP11, RPSAP16, TAS2R12P,
RP11-809N8.6, RP3-509L4.3, ANAPC1P1, AC073410.1, TAS2R13, RP11-715G15.2, RP11-631M6.3, RP11-568G11.4, ADH6, TMEM68, RP11-337A23.5, GUSBP4, PMCHL2, RP11-767L7.1, NBPF2P, RP11-351O1.4, PRDM9, AC073109.2, RP11-144C15.1, TAS2R4, SLC10A7, RP11-159H10.4, RP11-316M21.9, HMGB1P41, RP11-235P11.1,
MISFA, RP11-317B17.4, NSUN7, KLF17P1, RP11-613F22.6, STK33P1, MAP1LC3B2, AC002429.4, GS1-165B14.2, AP004290.1, BLOC1S5, RP11-209D20.2, QRSL1, RP5-916O11.3, NME9, RP11-1036F1.1, RP11-775J23.2, C3orf38, CEP57L1, RBBP4P2, NRIP2, AC092664.1, AK3P3, ZNF669, SLC23A1,
SAMM50P1, PRDX2P3, RP11-673D15.8, RP11-87O11.1, AC129778.2, CYP51A1P3, RPL18P10, SPDYA, MTCO1P55, RP11-52I18.1, R3HDM2P1, RP11-674I16.1, RPL23AP17, RPL5P4, SEPTIN7P6, RP11-444E17.6, RP4-728D4.3, RP11-428L21.2, BMS1P10, ILF2P1, TAS2R9, FCF1P7, MAPK6P3, AC092835.2, RP11-160A9.3
